Cell type: Inflammasome-il-1b pathway, Brain
Species: Mus musculus
Database: singleCellBase
Papers: Regulatory T Cells License Macrophage Pro-Resolving Functions During Atherosclerosis Regression
Tissue: Brain

Markers, PMID 32336197 (3):
- Il1b (interleukin 1 beta)
- Nlrp3 (NLR family, pyrin domain containing 3)
- Nlrc4 (NLR family, CARD domain containing 4)
